PD084246
Homo sapiens, Probes & Drugs

Targets (4):
- KDR (kinase insert domain receptor): biochemical pActivity 9.3
- LCK (LCK proto-oncogene, Src family tyrosine kinase): biochemical pActivity 7.72
- MET (MET proto-oncogene, receptor tyrosine kinase): biochemical pActivity 6.58
- TEK (TEK receptor tyrosine kinase): biochemical pActivity 6.37
